Organism: Homo sapiens
Source: Probes & Drugs

Targets (5):
- PTGER1 (prostaglandin E receptor 1): agonist; biochemical pActivity 5.9
- PTGER2 (prostaglandin E receptor 2): agonist; biochemical pActivity 5.9
- PTGER3 (prostaglandin E receptor 3): agonist; biochemical pActivity 6.59
- PTGER4 (prostaglandin E receptor 4): agonist; biochemical pActivity 7.4
- PTGIR (prostaglandin I2 receptor): agonist; biochemical pActivity 7.8

Compound: CICAPROST
